taurine biosynthesis II
Homo sapiens, Biocyc, Enrichment Map gene sets

Identifier: PWY-7850

Genes (3):
ADO, FMO1, PPCS
